Organism: Xenopus laevis
Source: Gene Ontology annotations
Aspect: biological process
Evidence codes: IEA electronic annotation

Genes annotated directly (1):
- notch3.L (notch 3 L homeolog): acts upstream of or within, IEA

GO term: cell fate determination
The cellular developmental process involved in cell fate commitment that occurs after cell fate specification, in which a cell is irreversibly committed to a cellular developmental fate which is heritable on cell division.
Identifier: GO:0001709
Parent terms: is a cellular developmental process; part of cell fate commitment
